Gene set: optic cup morphogenesis involved in camera-type eye development
Species: Homo sapiens
Database: Harmonizome dataset GO Biological Process Annotations
Description: The invagination of the optic vesicle to form two-walled indentations, the optic cups, that will go on to form the retina. This process begins with the optic vesicle becoming a two-walled structure and its subsequent shape changes. It does not include the fate commitment of cells to become the pigmented retina and the neural retina. An example of this process is found in Mus musculus. (Gene Ontology, GO_0002072)
Link: http://amigo.geneontology.org/amigo/term/GO:0002072
Set type: biological process
Association: gene-biological process associations from curated gene annotations
Measurement: association by literature curation

Genes (2):
ALDH1A3, PAX2
